Gene list: mitotic spindle (GO:0072686)
Species: Drosophila melanogaster
Database: FlyEnrichr library GO Cellular Component 2018
Set type: genes annotated to a Gene Ontology cellular component

Genes (32):
Cam, Cdc14, Cdk1, CG7794, CG9286, Chc, Clc, clu, CycB, Det, Grip84, Grip91, Incenp, Klp10A, Klp61F, Klp67A, Mad1, mad2, mars, mei-38, Mink, Moe, Mgtor, ncd, pav,
polo, Ran, sgg, shi, Slik, Tbcb, Wdr62
